# oligosaccharide catabolic process

Organism: Schizosaccharomyces pombe
Source: Gene Ontology annotations
Aspect: biological process
Evidence codes: IBA biological aspect of ancestor; IC inferred by curator

The chemical reactions and pathways resulting in the breakdown of oligosaccharides, molecules with between two and (about) 20 monosaccharide residues connected by glycosidic linkages.

Genes annotated directly (2):
- ams1 (alpha-mannosidase): involved in, IBA
- gto2 (alpha-glucosidase): involved in, IC

Further genes annotated to more specific terms (6):
agl1 inv1 inv2 mal1 mel1 ntp1

Identifier: GO:0009313
Synonyms: oligosaccharide breakdown; oligosaccharide catabolism; oligosaccharide degradation
Parent terms: is a oligosaccharide metabolic process; is a carbohydrate catabolic process
Child terms with annotated genes: disaccharide catabolic process (6)
